Organism: Homo sapiens
Source: DisGeNET, curated associations
Class: Mental or Behavioral Dysfunction

Associated genes (12):
- COMT (catechol-O-methyltransferase): score 0.30; CTD; 1 papers
- DDC (dopa decarboxylase): score 0.30; CTD; 1 papers
- IFNA2 (interferon alpha 2): score 0.30; CTD; 1 papers
- LMX1B (LIM homeobox transcription factor 1 beta): score 0.30; CTD; 1 papers
- MAOA (monoamine oxidase A): score 0.30; CTD; 1 papers
- NOS1 (nitric oxide synthase 1): score 0.30; CTD; 1 papers
- ABCB1 (ATP binding cassette subfamily B member 1): score 0.30; CTD; 1 papers
- POMC (proopiomelanocortin): score 0.30; CTD; 1 papers
- TRPC6 (transient receptor potential cation channel subfamily C member 6): score 0.30; CTD; 1 papers
- XK (X-linked Kx blood group antigen, Kell and VPS13A binding protein): score 0.30; CTD; 1 papers
- DGCR8 (DGCR8 microprocessor complex subunit): score 0.30; CTD; 1 papers
- DTNBP1 (dystrobrevin binding protein 1): score 0.30; CTD; 1 papers

Disease: Diagnosis, Psychiatric
UMLS: C0376338
